# interleukin-9-mediated signaling pathway

Organism: Mus musculus
Source: Gene Ontology annotations
Aspect: biological process
Evidence codes: IBA biological aspect of ancestor; IEA electronic annotation; ISO sequence orthology

The series of molecular signals initiated by interleukin-9 binding to its receptor on the surface of a target cell, and ending with the regulation of a downstream cellular process, e.g. transcription.

Genes annotated directly (8):
- Il2rg (interleukin 2 receptor, gamma chain): acts upstream of or within, ISO | involved in, IEA; ISO
- Il9 (interleukin 9): acts upstream of or within, ISO | involved in, IEA; ISO
- Il9r (interleukin 9 receptor): acts upstream of or within, ISO | involved in, IBA; ISO
- Jak1 (Janus kinase 1): acts upstream of or within, ISO | involved in, ISO
- Jak3 (Janus kinase 3): acts upstream of or within, ISO | involved in, ISO
- Stat1 (signal transducer and activator of transcription 1): involved in, ISO
- Stat3 (signal transducer and activator of transcription 3): involved in, ISO
- Stat5a (signal transducer and activator of transcription 5A): involved in, IEA; ISO

Identifier: GO:0038113
Synonyms: IL-9-mediated signaling pathway; interleukin-9-mediated signalling pathway
Parent terms: is a cytokine-mediated signaling pathway; part of cellular response to interleukin-9
